Organism: Homo sapiens
Source: Enrichr library ARCHS4 Kinases Coexp
Set type: genes whose expression correlates most with the named gene across public RNA-seq samples
Resource: http://amp.pharm.mssm.edu/archs4

Genes (299):
A4GALT, ABCC1, AC027682.1, ACTN4, ADAM15, ADAM9, ADARB1, ADGRD1, ADGRE5, AGO2, AGPS, ALG1, ALPL, AMIGO2, ANKLE2, ANLN, ANP32A, ANTXR1, ASPH, ATXN10, B4GALT1, B4GALT4, BAG1, BCAR3, BMP6,
BRD9, BTBD3, BZW1, BZW1P2, CALR, CANX, CAST, CCN1, CCT5, CCZ1, CD55, CD59, CDC20P1, CDKN2A, CDKN2B, CEP72, CH507-42P11.8, CH507-9B2.4, CKS1BP6, CLPTM1L, COL25A1, COL4A4, COL5A1, COL7A1, COPA,
CRIM1, CRLF1, CRTC3, CSRP1, CTD-2207O23.10, CTD-2207O23.12, CUL4A, DGKD, DIAPH3, DIO2, DNAJA1, DOCK5, DROSHA, DUSP7, EDIL3, EEF1A1P5, EEIG2, EIF3B, ENTR1, ERGIC1, ESYT2, ETF1, EYA4, FAM107B, FAM120A,
FBN1, FGF2, FHL2, FLNA, FOXC2, FOXE1, FSTL4, GALNT1, GALNT10, GALNT2, GALNT7, GANAB, GARS1, GGT4P, GINS4, GIPC3, GLP2R, GOLPH3, GPC5, HCN2, HERC4, HMGB3P24, HNRNPUL2-BSCL2, HOXC10, HRH1,
HSP90B1, HSPA5, HSPA9, HTATIP2, HTRA3, ICE1, IFRD1, IGF2R, IGFL1P1, IL7R, INPPL1, INSL4, IPO7, IQGAP1, IRS2, ITGA11, ITGAV, ITPR1, ITPR3, ITPRID2, ITPRIP, KBTBD11-OT1, KCNG1, KCNH1, KCNK1,
KCTD9, KDELR2, KIAA0040, KIF14, KIF23, KIF26A, KIFC3, KIRREL1, KLF9, KRT17, KRT7, KRT80, KYNU, LAMA4, LAMB1, LAMC1, LARP1, LDHA, LIMCH1, LPCAT1, LRFN4, LRP5, LRRC59, LY6K, MAFK,
MAT2A, MCIDAS, MCL1, MET, MFAP5, MGAT4B, MKX, MRPS30, MRRF, MSLNL, MSN, MTAP, MTDH, MTHFD1L, MTMR2, MTRR, MYO10, NCBP1, NEK7, NOL6, NPR3, NR1D2, NR3C1, NSUN2, NTN4,
NUDT6, NUP155, NUP160, NUP188, NUP50, ODC1, OSBP2, OSBPL3, OSMR, OTULIN, P3H2, P4HB, PALLD, PBK, PCID2, PCSK9, PDCD6, PDCD6IPP1, PDE2A, PDE3A, PDE4D, PDIA3, PHLDB2, PIEZO1, PIEZO2,
PKM, PKN3, PLA2G4A, PLAGL1, PLEKHA2, PLS3, POFUT1, POGLUT2, PRKAA1, PRR5L, PSMD5, PTGES, PTP4A1, PTP4A2, PTPRJ, PTPRM, PXDN, QSOX2, RAB31, RACGAP1, RASIP1, RASSF8, RNF145, RNF182, RP11-1212A22.4,
RP11-140L24.4, RP11-20I20.1, RP11-371A22.1, RP11-468E2.1, RP11-618P17.4, RP13-1032I1.10, RP4-756H11.5, RPN2, RPS23P8, RTRAF, SCARA3, SDF4, SEC16A, SEC61A1, SEMA3F, SENP3, SETP3, SGK1, SHISAL1, SIK1, SIX2, SLC1A1, SLC22A3, SLC30A1, SLC38A1,
SLC38A2, SLC38A5, SLC39A14, SLC3A2, SLC6A6, SLC7A11, SLC7A5, SLCO1B3, SLCO1B7, SMOC1, SMU1, SNX18P7, SPINK13, SQSTM1, SSTR1, STC2, STK24, STT3B, SURF4, TAGLN2, TARS1, TBC1D2, TCIM, TEAD1, TENT4A,
TFDP1, TMED7, TMEM250, TMOD3, TMTC1, TNPO1, TPM4, TRABD2B, TRIM16L, TRIO, TRIP13, TXNRD1, UCN2, UNKL, URB1, USP36, VASN, WASHC1, WDR5, WFDC1, WNT7B, YARS1, ZBTB38, ZNF469

Set: RNASEL human kinase ARCHS4 coexpression
